SHC1
Homo sapiens, miEAA, NPInter mature

microRNAs (14):
hsa-miR-425-5p hsa-miR-1197 hsa-miR-149-3p hsa-miR-214-5p hsa-miR-888-3p hsa-miR-30b-3p hsa-miR-6835-3p hsa-miR-134-5p hsa-miR-3118 hsa-miR-219a-1-3p hsa-miR-449a hsa-miR-3161 hsa-miR-449b-3p hsa-miR-3136-5p
